# RNA endonuclease activity producing 5'-phosphomonoesters, hydrolytic mechanism

Organism: Saccharomyces cerevisiae S288C
Source: Gene Ontology annotations
Aspect: molecular function
Evidence codes: IDA direct assay

Catalysis of the hydrolysis of ester linkages within ribonucleic acids by creating internal breaks to yield 5'-phosphomonoesters.

Complexes and other annotated entities (2):
- Cytoplasmic exosome complex, DIS3 variant: enables, IDA PMID:19129231
- Nuclear/nucleolar exosome complex, DIS3-RRP6 variant: enables, IDA PMID:19129231

Further genes annotated to more specific terms (70):
DBR1, DDP1, FLP1, MRPL15, MRPL3, POP1, POP3, POP4, POP5, POP6, POP7, POP8, RAI1, RNH1, RNH201, RNH202, RNH203, RNT1, RPM1, RPM2, RPP1, RPR1, RPR2, TRZ1, YAR009C,
YBL005W-B, YBL100W-B, YBR012W-B, YCL019W, YDR034C-D, YDR098C-B, YDR210C-D, YDR210W-B, YDR261C-D, YDR261W-B, YDR316W-B, YDR365W-B, YER138C, YER160C, YFL002W-A, YGR027W-B, YGR038C-B, YGR109W-B, YGR161C-D, YGR161W-B, YHL009W-B, YHR214C-B, YIL082W-A, YJL113W, YJR027W,
YJR029W, YLR035C-A, YLR157C-B, YLR227W-B, YLR410W-B, YML039W, YML045W, YMR045C, YMR050C, YNL054W-B, YNL284C-B, YOL103W-B, YOR142W-B, YOR192C-B, YOR343W-B, YPL060C-A, YPL257W-B, YPR137C-B, YPR158C-D, YPR158W-B

Identifier: GO:0016891
Synonyms: endoribonuclease activity, producing 5'-phosphomonoesters
Parent terms: is a RNA endonuclease activity; is a hydrolase activity, acting on ester bonds
Child terms with annotated genes: RNA-DNA hybrid ribonuclease activity (51); ribonuclease III activity (3); ribonuclease P activity (12); RNA lariat debranching enzyme activity (1); 3'-tRNA processing endoribonuclease activity (1); phosphodiesterase decapping endonuclease activity (2)
